Organism: Homo sapiens
Source: Harmonizome dataset HMDB Metabolites of Enzymes
Set type: metabolite
Association: protein-metabolite associations by manual literature curation
Measurement: association by literature curation

Genes (34):
APOA1, APOA4, APOA5, APOB, APOC3, APOE, CD36, CEL, CES1, CETP, CPT1A, CPT1B, CPT2, DGAT1, DGAT2, LIPA, LIPC, LIPE, LIPF, LIPG, LPL, MGLL, MOGAT1, MOGAT2, MOGAT3,
MTTP, P4HB, PLB1, PNLIP, PNLIPRP1, PNLIPRP2, PNPLA3, PNPLA4, SLC27A1

Gene list: TG(20:1(11Z)/18:4(6Z,9Z,12Z,15Z)/22:6(4Z,7Z,10Z,13Z,16Z,19Z))
Link: http://www.hmdb.ca/metabolites/HMDB50773
